# temperature homeostasis

Organism: Homo sapiens
Source: miEAA, miRPathDB GO Biological process mature

microRNAs (13):
hsa-miR-125a-5p, hsa-miR-21-5p, hsa-miR-146a-5p, hsa-miR-1181, hsa-miR-223-3p, hsa-miR-126-3p, hsa-miR-206, hsa-miR-181a-5p, hsa-miR-125b-5p, hsa-miR-133a-3p, hsa-miR-203a-3p, hsa-miR-148a-3p, hsa-miR-135a-5p
